Gene set: PC(22:5(4Z,7Z,10Z,13Z,16Z)/18:4(6Z,9Z,12Z,15Z))
Species: Homo sapiens
Database: Harmonizome dataset HMDB Metabolites of Enzymes
Link: http://www.hmdb.ca/metabolites/HMDB08667
Set type: metabolite
Association: protein-metabolite associations by manual literature curation
Measurement: association by literature curation

Genes (77):
- PLSCR5 (phospholipid scramblase family member 5)
- PLA2G2D (phospholipase A2 group IID)
- ATP8B4 (ATPase phospholipid transporting 8B4 (putative))
- ATP10D (ATPase phospholipid transporting 10D (putative))
- LPCAT2 (lysophosphatidylcholine acyltransferase 2)
- ARFGAP1 (ARF GTPase activating protein 1)
- PLA2G10 (phospholipase A2 group X)
- PLA2G1B (phospholipase A2 group IB)
- PLB1 (phospholipase B1)
- ATP8A1 (ATPase phospholipid transporting 8A1)
- SGMS1 (sphingomyelin synthase 1)
- LYPLA1 (lysophospholipase 1)
- ATP10B (ATPase phospholipid transporting 10B (putative))
- PLD2 (phospholipase D2)
- PITPNM1 (phosphatidylinositol transfer protein membrane associated 1)
- ATP11C (ATPase phospholipid transporting 11C (ATP11C blood group))
- CEPT1 (choline/ethanolamine phosphotransferase 1)
- PNPLA6 (patatin like domain 6, lysophospholipase)
- PITPNM2 (phosphatidylinositol transfer protein membrane associated 2)
- LCAT (lecithin-cholesterol acyltransferase)
- CHPT1 (choline phosphotransferase 1)
- PLA2G3 (phospholipase A2 group III)
- ATP8B2 (ATPase phospholipid transporting 8B2)
- APOA5 (apolipoprotein A5)
- PLD6 (phospholipase D family member 6)
- PLA2G2A (phospholipase A2 group IIA)
- MOGAT2 (monoacylglycerol O-acyltransferase 2)
- BDH1 (3-hydroxybutyrate dehydrogenase 1)
- CHKA (choline kinase alpha)
- ATP11A (ATPase phospholipid transporting 11A)
- LPCAT1 (lysophosphatidylcholine acyltransferase 1)
- PLA2G12A (phospholipase A2 group XIIA)
- LRAT (lecithin retinol acyltransferase)
- PLD3 (phospholipase D family member 3)
- ATP9A (ATPase phospholipid transporting 9A)
- PEBP1 (phosphatidylethanolamine binding protein 1)
- ATP8A2 (ATPase phospholipid transporting 8A2)
- LYPLA2 (lysophospholipase 2)
- PLA2G12B (phospholipase A2 group XIIB)
- PTDSS1 (phosphatidylserine synthase 1)
- ATP11B (ATPase phospholipid transporting 11B (putative))
- PLA2G15 (phospholipase A2 group XV)
- PLA2G2F (phospholipase A2 group IIF)
- ATP8B3 (ATPase phospholipid transporting 8B3)
- PLA2G4A (phospholipase A2 group IVA)
- PLA2G2C (phospholipase A2 group IIC)
- PCTP (phosphatidylcholine transfer protein)
- PLSCR1 (phospholipid scramblase 1)
- PLA2G4C (phospholipase A2 group IVC)
- PLD1 (phospholipase D1)
- PITPNM3 (PITPNM family member 3)
- PLA2G2E (phospholipase A2 group IIE)
- ATP10A (ATPase phospholipid transporting 10A (putative))
- PITPNA (phosphatidylinositol transfer protein alpha)
- PCYT1B (phosphate cytidylyltransferase 1B, choline)
- PLCD3 (phospholipase C delta 3)
- PEBP4 (phosphatidylethanolamine binding protein 4)
- SGMS2 (sphingomyelin synthase 2)
- PLA2G6 (phospholipase A2 group VI)
- PLTP (phospholipid transfer protein)
- PITPNB (phosphatidylinositol transfer protein beta)
- PLSCR3 (phospholipid scramblase 3)
- ABCB4 (ATP binding cassette subfamily B member 4)
- PLA2G4D (phospholipase A2 group IVD)
- PLA2G4B (phospholipase A2 group IVB)
- LPCAT3 (lysophosphatidylcholine acyltransferase 3)
- ATP8B1 (ATPase phospholipid transporting 8B1)
- PCYT1A (phosphate cytidylyltransferase 1A, choline)
- PLSCR4 (phospholipid scramblase 4)
- PLD4 (phospholipase D family member 4)
- PLA2G4E (phospholipase A2 group IVE)
- PLA2G4F (phospholipase A2 group IVF)
- PEMT (phosphatidylethanolamine N-methyltransferase)
- PLA2G5 (phospholipase A2 group V)
- SCGB1A1 (secretoglobin family 1A member 1)
- CLC (Charcot-Leyden crystal galectin)
- PLSCR2 (phospholipid scramblase 2)
